Relations of Homo sapiens TUBB in MSigDB transcription factor motif sets, through Pathway Commons

TUBB has its expression controlled by LEF1; MAFG; NFE2L2; VSX1.